GO term: nucleosome assembly
Species: Candida parapsilosis CDC317
Database: Gene Ontology annotations
Description: The aggregation, arrangement and bonding together of a nucleosome, the beadlike structural units of eukaryotic chromatin composed of histones and DNA.
Identifier: GO:0006334
Synonyms: nucleosome modeling
Parent terms: is a nucleosome organization; is a protein-DNA complex assembly; part of chromatin organization
Aspect: biological process
Evidence codes: IEA electronic annotation

Genes annotated directly (3):
- ASF1 (nucleosome assembly factor): acts upstream of or within, IEA
- CPAR2_502540 (uncharacterized protein): acts upstream of or within, IEA
- HHO1 (histone): acts upstream of or within, IEA
